Relations of Homo sapiens SNX10 in MSigDB transcription factor motif sets, through Pathway Commons

SNX10 has its expression controlled by JUN; MAFG; NF1; NFE2; NFE2L1; TCF3.